PMC8226033-Table 8.XLSX-MF-Up-Unnamed 6
Homo sapiens, Enrichr library Rummagene signatures

Study: PMC8226033
Set type: gene sets mined from supplementary tables of open-access papers
Resource: https://rummagene.com/

Labelled up (175):
ANP32A, ANP32B, ANP32CP, ANP32E, APBB1, ASF1A, ASF1B, ATAD2, ATAD2B, ATRX, BAZ1B, BAZ2A, BCAS3, BPTF, BRD1, BRD2, BRD3, BRD4, BRD7, BRD9, BRDT, CARM1, CBX2, CBX4, CBX5,
CBX8, CD1D, CDYL, CDYL2, CHAF1B, CHD1, CHD2, CHD5, CHD8, CKS1B, CKS2, COPRS, DAXX, DEK, DNAJC2, DPF1, DPF2, DPF3, DTX3L, EZH1, FMR1, GLYR1, GRWD1, HAT1, HINFP,
HJURP, HPF1, ING1, ING2, ING3, ING4, ING5, INO80, IPO7, IPO9, JAK2, JMJD7, KAT5, KAT6A, KAT6B, KAT7, KAT8, KDM1B, KDM4A, KDM5A, KDM5B, KDM7A, KDM8, KMT2A, KMT2C,
KMT2D, KMT2E, L3MBTL1, L3MBTL2, LEF1, LRWD1, MBTD1, MCM2, MLLT10, MLLT3, MLLT6, MPHOSPH8, MSH6, MSL3, MTF2, MYSM1, NAP1L2, NASP, NCAPD2, NCAPD3, NCAPG2, NOC2L, NPM1, NPM3, PARP9,
PHF1, PHF10, PHF13, PHF19, PHF2, PHF6, PHF8, PHIP, PIH1D1, PKN1, PRKCB, PRMT6, PRMT7, PSME4, PTMA, PWP1, PWWP2A, PYGO1, PYGO2, RBBP4, RBBP5, RCC1, RNF168, RNF20, RNF8,
RRP8, RSF1, SAP30L, SART3, SET, SETSIP, SFMBT1, SFMBT2, SGF29, SIRT1, SMARCA2, SMARCA4, SMARCA5, SNCA, SPIN1, SPIN4, SPTY2D1, SRCAP, STAT1, SUPT16H, SUPT6H, SUZ12, TAF1, TAF1L, TAF7,
TBL1X, TBL1XR1, TBL1Y, TDRD3, TNKS, TONSL, TP53BP1, TRIM24, UHRF1, UHRF2, UIMC1, USP15, USP16, USP3, USP49, USP51, VPS72, VRK1, WDR5, WDR5B, WDTC1, WRAP53, YEATS2, ZMYND11, ZMYND8
